Organism: Mus musculus
Source: Alliance of Genome Resources disease annotations
Evidence codes: IEA electronic annotation

Associated genes (1):
- Ano6 (anoctamin 6): implicated via orthology, IEA based on ANO6 (Hsa)

Disease: Scott syndrome
A blood coagulation disease characterized by autosomal recessive inheritance of hemorrhagic episodes due to impaired platelet coagulant activity that has material basis in homozygous mutation in the TMEM16F gene on chromosome 12q12.
Identifier: DOID:0111052
Synonyms: ANO6-RELATED CONDITION; BDPLT7; bleeding abnormality due to deficiency of platelet biding of factor X; familial prothrombin consumption inhibitor; familial prothrombin conversion defect; platelet-type bleeding disorder 7
Parent terms: is a syndrome; is a Inherited Blood Coagulation Disease
